Organism: Candidozyma auris
Source: Gene Ontology annotations
Aspect: biological process
Further genes annotated only to more specific terms: 332
Evidence codes: IEA electronic annotation

Genes annotated directly: acts upstream of or within, IEA (4):
B9J08_002676 B9J08_004138 CJI97_002729 CJI97_004201

GO term: cellular component organization
A process that results in the assembly, arrangement of constituent parts, or disassembly of a cellular component.
Identifier: GO:0016043
Synonyms: cell organisation; cellular component organisation at cellular level; cellular component organisation in other organism; cellular component organization at cellular level; cellular component organization in other organism
Parent terms: is a cellular component organization or biogenesis
Child terms with annotated genes: chromatin organization (68); organelle organization (201); endomembrane system organization (26); cellular component disassembly (13); cellular component assembly (137); microtubule organizing center organization (4); regulation of cellular component size (6); cellular anatomical entity morphogenesis (12); protein-containing complex organization (79); cellular component maintenance (1); actin cortical patch organization (7); external encapsulating structure organization (12); membrane organization (44); supramolecular fiber organization (24)
